Organism: Mus musculus
Source: miEAA, miRPathDB GO Biological process mature

microRNAs (1):
- mmu-miR-501-5p

microRNA set: regulation of stem cell population maintenance
